# positive regulation of sister chromatid cohesion

Organism: Homo sapiens
Source: Gene Ontology annotations
Aspect: biological process
Evidence codes: IMP mutant phenotype

Any process that activates or increases the frequency, rate or extent of sister chromatid cohesion.

Genes annotated directly (4):
- FEN1 (flap structure-specific endonuclease 1): involved in, IMP PMID:18499658
- DDX11 (DEAD/H-box helicase 11): involved in, IMP PMID:18499658; IMP PMID:20124417; IMP PMID:27477908
- RAD21 (RAD21 cohesin complex component): involved in, IMP PMID:18499658
- C11orf98 (chromosome 11 open reading frame 98): involved in, IMP PMID:41261216

Further genes annotated to more specific terms (6):
BUB1, MACROH2A1, NSMCE2, SLF1, SLF2, SMC5

Identifier: GO:0045876
Synonyms: up regulation of sister chromatid cohesion; up-regulation of sister chromatid cohesion; upregulation of sister chromatid cohesion
Parent terms: is a regulation of sister chromatid cohesion; is a positive regulation of cell cycle process; is a positive regulation of chromosome organization
Regulates: positively regulates sister chromatid cohesion
Child terms with annotated genes: positive regulation of maintenance of sister chromatid cohesion (6)
